Organism: Rattus norvegicus
Source: miEAA, NPInter mature

microRNAs (1):
rno-miR-126a-3p

microRNA set: ERRFI1
